microRNA set: positive regulation of arachidonic acid secretion (GO:0090238)
Species: Homo sapiens
Database: miEAA, GO Annotations indirect mature

microRNAs (1):
hsa-miR-335-5p
